Gene list: Neurocutaneous Syndromes
Species: Homo sapiens
Database: Enrichr library DisGeNET
Set type: genes associated with a disease
Resource: https://www.disgenet.org

Genes (9):
- ABCA4 (ATP binding cassette subfamily A member 4)
- ALDH18A1 (aldehyde dehydrogenase 18 family member A1)
- ALDH3A2 (aldehyde dehydrogenase 3 family member A2)
- AP1S1 (adaptor related protein complex 1 subunit sigma 1)
- IKBKG (inhibitor of nuclear factor kappa B kinase regulatory subunit gamma)
- NF1 (neurofibromin 1)
- SNAP29 (synaptosome associated protein 29)
- TSC1 (TSC complex subunit 1)
- TSC2 (TSC complex subunit 2)
